ENPP6 (Homo sapiens): relations recorded in curated interaction databases

ENPP6 interacts with AGTRAP (IntAct/BioGRID) [PMID 28514442, 33961781]; ALG9 (IntAct/BioGRID) [PMID 26186194, 28514442, 33961781]; ASPH (IntAct/BioGRID) [PMID 32296183]; BPNT2 (IntAct/BioGRID) [PMID 26186194, 28514442]; CRLF3 (IntAct/BioGRID) [PMID 26186194, 28514442, 33961781]; CTPS2 (BioGRID) [PMID 26186194]; DIAPH3 (IntAct/BioGRID) [PMID 26186194, 28514442, 33961781]; EMC3 (IntAct/BioGRID) [PMID 26186194, 28514442]; EMC7 (BioGRID) [PMID 26186194]; EMC8 (BioGRID) [PMID 26186194]; GLB1L2 (IntAct/BioGRID) [PMID 26186194, 28514442]; GLMN (IntAct/BioGRID) [PMID 26186194, 28514442, 33961781]; GNPAT (IntAct/BioGRID) [PMID 26186194, 28514442, 33961781]; LMF1 (BioGRID) [PMID 26186194]; LMF2 (BioGRID) [PMID 26186194, 33961781]; MEX3B (IntAct/BioGRID) [PMID 26186194, 28514442, 33961781]; MKS1 (IntAct/BioGRID) [PMID 26186194, 28514442, 33961781]; MT-ND5 (IntAct/BioGRID) [PMID 26186194, 28514442, 33961781]; NDUFA7 (IntAct/BioGRID) [PMID 26186194, 28514442]; NDUFB3 (IntAct/BioGRID) [PMID 26186194, 28514442, 33961781]; NDUFB4 (BioGRID) [PMID 26186194, 33961781]; NDUFB5 (IntAct/BioGRID) [PMID 26186194, 28514442, 33961781]; NDUFB8 (IntAct/BioGRID) [PMID 26186194, 28514442, 33961781]; NDUFB9 (IntAct/BioGRID) [PMID 26186194, 28514442, 33961781]; NUP85 (IntAct/BioGRID) [PMID 26186194, 28514442].
ENPP6 interacts with OCRL (BioGRID) [PMID 26186194]; PACC1 (BioGRID) [PMID 26186194]; PIGS (BioGRID) [PMID 26186194]; PRKD2 (BioGRID) [PMID 30652415]; PTPN1 (IntAct/BioGRID) [PMID 26186194, 28514442]; RIPK4 (IntAct/BioGRID) [PMID 26186194, 28514442, 33961781]; RUNDC1 (IntAct/BioGRID) [PMID 26186194, 28514442, 33961781]; SACS (IntAct/BioGRID) [PMID 26186194, 28514442, 33961781]; SCAMP1 (IntAct/BioGRID) [PMID 26186194, 28514442, 33961781]; SLC26A6 (IntAct/BioGRID) [PMID 26186194, 28514442, 33961781]; STEAP3 (IntAct/BioGRID) [PMID 26186194, 28514442, 33961781]; STX7 (IntAct/BioGRID) [PMID 26186194, 28514442, 33961781]; TEDC1 (IntAct/BioGRID) [PMID 26186194, 28514442, 33961781]; TMTC3 (BioGRID) [PMID 26186194]; TOR4A (BioGRID) [PMID 33961781]; TRIM24 (BioGRID) [PMID 31753913]; USP22 (IntAct/BioGRID) [PMID 28514442, 33961781]; VAMP3 (IntAct/BioGRID) [PMID 26186194, 28514442]; ZBTB33 (IntAct/BioGRID) [PMID 26186194, 28514442, 33961781].